Organism: Homo sapiens
Source: Harmonizome dataset GeneSigDB Published Gene Signatures
Set type: PubMedID
Association: gene-PubMedID associations by PubMedID of publication reporting gene signature
Measurement: association by data aggregation

Genes (36):
- ANXA8 (annexin A8)
- S100B (S100 calcium binding protein B)
- GABRE (gamma-aminobutyric acid type A receptor subunit epsilon)
- JAML (junction adhesion molecule like)
- NCF2 (neutrophil cytosolic factor 2)
- SKAP2 (src kinase associated phosphoprotein 2)
- KCTD12 (potassium channel tetramerization domain containing 12)
- ITGB2 (integrin subunit beta 2)
- PTPRG (protein tyrosine phosphatase receptor type G)
- VNN1 (vanin 1)
- NNMT (nicotinamide N-methyltransferase)
- SIX3 (SIX homeobox 3)
- PPARG (peroxisome proliferator activated receptor gamma)
- BCL2A1 (BCL2 related protein A1)
- LRRC25 (leucine rich repeat containing 25)
- FBLN1 (fibulin 1)
- TAFA5 (TAFA chemokine like family member 5)
- FGF13 (fibroblast growth factor 13)
- TNFRSF1B (TNF receptor superfamily member 1B)
- IGFBP2 (insulin like growth factor binding protein 2)
- STAB1 (stabilin 1)
- MS4A6A (membrane spanning 4-domains A6A)
- SLC15A3 (solute carrier family 15 member 3)
- TWIST1 (twist family bHLH transcription factor 1)
- S100A8 (S100 calcium binding protein A8)
- NLRC4 (NLR family CARD domain containing 4)
- HK3 (hexokinase 3)
- HGF (hepatocyte growth factor)
- FGR (FGR proto-oncogene, Src family tyrosine kinase)
- EBF3 (EBF transcription factor 3)
- S100A9 (S100 calcium binding protein A9)
- PTGDS (prostaglandin D2 synthase)
- NRIP1 (nuclear receptor interacting protein 1)
- TNFRSF4 (TNF receptor superfamily member 4)
- CD300A (CD300a molecule)
- P2RY13 (purinergic receptor P2Y13)

Set: 19451695-Table3
Study: PMID:19451695
Link: http://genesigdb.org/genesigdb/signaturedetail.jsp?signatureId=19451695-Table3
